Organism: Mus musculus
Source: Enrichr library ChEA 2022
Set type: target genes near binding peaks of a transcription factor in ChIP experiments
Resource: https://maayanlab.cloud/chea3/

Genes (866):
Grp, Dcc, Abhd6, Ablim3, Abtb2, Ache, Acvrl1, Adamts15, Adamts16, Adamts17, Adamts18, Adamts19, Adamts20, Adamts5, Adamts7, Adarb1, Adarb2, Adcy7, Adcy8, Adcy9, Adcyap1r1, Adora1, Adora2a, Adra1b, Adra2a,
Adra2b, Adra2c, Adrb1, Afap1l1, Aff2, Ak5, Alox12, Alx3, Alx4, Amfr, Antxr1, Apba1, Apba2, Apln, Aqp5, Ar, Arg2, Arhgap20, Arhgap10, Arhgap6, Arl4c, Arsb, Arsi, Arx, Asb13,
Ascl1, Ascl2, Bnc1, Astn2, Atf3, Atoh1, Atoh8, Atp12a, Atp1a3, Atp2b3, Atp6v1c2, Atp8b1, Atxn1, Avp, Avpr1a, B3gat2, B4galnt1, Bach2, Bahd1, Barhl2, Bcan, Bcl11a, Bcl11b, Bcl2, Bcorl1,
Bmi1, Bmp2, Bmp3, Bmp8b, Bmper, Boc, Boll, C1ql1, C1ql2, C1ql3, Cachd1, Cacna1e, Cacna2d2, Cacnb2, Cacnb4, Cacng4, Cadm2, Cadps, Cadps2, Calb1, Caln1, Camk2b, Camk2d, Camk4, Cap2,
Card10, Casp8, Cav1, Cbln1, Cbln4, Cbx4, Cbx8, Cd302, Cd44, Cd72, Cdc42ep1, Cdc50b, Cdh13, Cdh20, Cdh22, Cdh4, Cdh6, Cdh8, Cdk5r2, Celsr2, Chl1, Chrd, Chrdl2, Chrm3, Chst2,
Cited4, Clcf1, Cldn5, Clec14a, Cmtm8, Cnih3, Cnksr2, Cnnm1, Coch, Col12a1, Col13a1, Col14a1, Col19a1, Col25a1, Col2a1, Col4a1, Col4a2, Col9a3, Corin, Cpeb2, Cpne7, Crabp1, Creg2, Crim1, Crlf1,
Csf1, Csmd1, Ctnnd2, Cxcl12, Cxcl14, Cxcl16, Cxcr4, Cxxc4, Cyp24a1, Cyp26a1, Daam2, Dbx1, Des, Dgat2, Dgki, Dhh, Dhrs3, Hrh2, Disc1, Dkk1, Dkk2, Dlgap2, Dlk1, Dll4, Dlx1,
Dlx2, Dlx3, Dlx4, Dlx5, Dmbx1, Dmrt2, Dmrt3, Dmrta1, Dmrta2, Doc2b, Dpp10, Drd4, Drd5, Dscaml1, Dtx1, Dtx4, Duox2, Duoxa1, Dusp26, Dusp4, Dusp7, Ebf1, Ecel1, Edaradd, Edil3,
Edn1, Edn3, Ednrb, Efhd1, Efna5, Efnb2, Egfr, Egln3, Egr3, Eid1, Eif4e3, Eif5a2, Elovl4, Emilin2, Emilin3, Emx1, En1, En2, Enpp1, Epas1, Hlf, Nbl1, Epha3, Epha6, Epha7, Ephb1,
Esr2, Esx1, Evx1, Evx2, Extl1, Eya4, Fa2h, Fat4, Fbn1, Fbn2, Fbxo32, Fezf2, Fgf12, Fgf20, Fgf3, Fgf5, Fgf8, Fgfr3, Fhl2, Fibcd1, Fli1, Flrt2, Flt3, Fosl2, Foxa1,
Foxa2, Foxb2, Foxd1, Foxd3, Foxe3, Foxf2, Foxg1, Foxl1, Foxo6, Foxp2, Foxq1, Fras1, Frmd3, Frmd4b, Frzb, Fst, Fut4, Fzd2, Gab1, Gab2, Gabbr2, Gabra1, Gabra4, Gabra5, Gabrb2,
Gabrd, Gabrg3, Gad1, Gad2, Galnt12, Galnt13, Galr1, Gas1, Gata5, Gata6, Gatm, Gdf10, Gdf6, Gdf7, Gdnf, Gdpd5, Gfra1, Ghr, Ghsr, Gipc3, Gjb2, Gjb6, Gjc1, Gjd2, Gldn,
Glis3, Gnao1, Gng12, Gng4, Gpc1, Gpc5, Gpr139, Gpr150, Gpr156, Gpr158, Gpr176, Gpr26, Gpr27, Gpr37, Gpr50, Gpr6, Gpr88, Grb10, Grb14, Grem1, Grhl2, Gria4, Grid1, Grid2, Grid2ip,
Grik1, Grik3, Grin2a, Grin2c, Grm3, Grm7, Grm8, Gsc, Gypc, Hand1, Hand2, Hcn1, Helt, Hes5, Heyl, Hic1, Hivep2, Hmga2, Hmgn3, Hmx3, Homer2, Hoxa1, Hoxa10, Hoxa13, Hoxa2,
Hoxa3, Hoxa4, Hoxa5, Hoxa7, Hoxa9, Hoxb1, Hoxb3, Hoxb4, Hoxb6, Hoxb7, Hoxc11, Hoxc12, Hoxc13, Hoxc8, Hoxc9, Hoxd1, Hoxd12, Hoxd13, Hoxd3, Hpcal1, Hpse, Hr, Hrh1, Hrh3, Hs3st3a1,
Hs3st6, Hs6st3, Htr1a, Htr6, Htr7, Htra1, Id4, Ier5, Igf2, Igfbp3, Igfbp5, Igsf21, Ihh, Ikzf1, Ikzf3, Insm2, Insrr, Iqsec3, Irf5, Irs1, Irs4, Irx1, Irx2, Irx3, Irx4,
Irx5, Irx6, Itga11, Itpka, Itpkb, Jph3, Jph4, Kcna1, Kcna2, Kcna3, Kcna5, Kcna6, Kcnb1, Kcnc2, Kcnc4, Kcnd3, Kcnf1, Kcnh5, Kcnip1, Kcnj3, Kcnj4, Kcnj8, Kcnk1, Kcnk12, Kcnk13,
Kcnk2, Kcnk3, Kcnk4, Kcnk6, Kcnk9, Kcnmb4, Kcnq1, Kcnq4, Kcnq5, Kcnv1, Kctd1, Kctd8, Kif12, Kirrel3, Kndc1, Krt19, Lbh, Lbx1, Lepr, Lgi2, Lgr5, Lhfpl3, Lhx1, Lhx2, Lhx5,
Lhx8, Lhx9, Lin7a, Lipg, Tbx1, Lmx1b, Lonrf3, Lox, Loxl1, Loxl2, Lrat, Lrrc3b, Lrrn1, Ltb4r2, Ltbp2, Ly6h, Lyl1, Lyn, Lypd1, Mab21l1, Maf, Mafb, Man1a2, Ebf3, Mark1,
Mcoln2, Mdga1, Mesp1, Mfap3l, Mfhas1, Mmp15, Mn1, Mogat1, Moxd1, Msc, Msx1, Msx2, Myo5b, Myod1, Myrip, Nab1, Nags, Nefl, Negr1, Nell1, Nell2, Nes, Neto1, Neurog1, Neurog3,
Nexn, Nfatc1, Nfia, Ngef, Nhs, Nin, Nkd1, Nkx1-2, Nkx2-2, Nkx2-3, Nkx2-4, Nkx3-1, Nkx6-1, Nkx6-2, Nlgn1, Nlrp6, Nmbr, Nmnat2, Nog, Npas2, Nphs2, Npnt, Nppc, Npr1, Npr3,
Nptx1, Nptx2, Nr2e1, Nr2f2, Nr4a2, Nr4a3, Nrn1, Nrp1, Nrp2, Nrxn2, Ntn1, Ntng1, Ntrk3, Ntsr1, Ntsr2, Nxf2, Ocln, Olig1, Olig2, Olig3, Onecut1, Onecut2, Onecut3, Oprd1, Id3,
Osbp2, Osbpl6, Osr1, Osr2, Otx1, Otx2, Ovol1, Ovol2, Oxtr, P2rx2, Panx2, Pag1, Paqr4, Paqr9, Parp8, Parva, Pax3, Pcdh17, Pcdh18, Pcdh7, Pcdh8, Pcdha11, Pcdhac2, Pcdhga10, Pcdhga6,
Pcdhga9, Pcdhgb7, Pcsk9, Pde10a, Pde3a, Pde3b, Pde5a, Pde8a, Pdlim2, Pdx1, Peg10, Peli2, Pgm5, Phlda2, Phldb2, Phox2a, Phox2b, Pigz, Pitpnm1, Pitpnm3, Pitx2, Pitx3, Pkdrej, Pknox2, Pkp1,
Plagl1, Plcd1, Plcl2, Plcxd3, Plekho1, Plk2, Plxna2, Plxna4, Plxnc1, Podn, Podxl, Podxl2, Rbp4, Popdc1, Popdc3, Pou3f4, Pou4f1, Pou4f2, Pou4f3, Ppm1h, Ppm1l, Ppp1r14c, Ppp1r1b, Ppp1r9b, Ppp2r2b,
Ppp3cc, Prdm13, Prdm6, Mbp, Prickle1, Prkar2a, Prkch, Prkg2, Prmt8, Prok2, Prom1, Prox1, Prr16, Prrx1, Prrx2, Psmb9, Ptf1a, Ptger2, Ptger3, Ptgfr, Pthlh, Ptpn14, Ptpn18, Ptpn5, Ptprm,
Ptprt, Pmp22, Rab20, Rai1, Rasef, Rasgrf1, Rassf2, Rbm24, Rcsd1, Reln, Rem1, Ret, Rfx4, Rgl1, Rgl3, Rgma, Rgs10, Rgs2, Rgs6, Rgs7bp, Rin3, Rnf150, Rnf152, Ror1, Ror2, Rorb,
Rprm, Rprml, Rrad, Rspo1, Rtn4r, Rtn4rl1, Rxfp3, Rxrg, Ryr2, Satb1, Scarf2, Scn1b, Scn5a, Sema5a, Sema6a, Sema6d, Sema7a, Serinc2, Serpine2, Sertad4, Sez6, Sfmbt2, Sfrp5, Sgpp1, Sgpp2,
Shc4, Shh, Siah2, Sidt1, Sim2, Six1, Six2, Slc16a11, Slc16a2, Slc16a9, Slc18a2, Slc1a2, Slc1a6, Slc22a3, Gda, Slc25a21, Slc26a4, Slc2a13, Slc30a10, Slc30a3, Slc30a4, Slc35d3, Slc35f1, Slc38a3, Slc39a8,
Slc41a2, Slc44a5, Slc4a4, Slc5a1, Slc5a8, Slc7a10, Slc7a14, Slc7a2, Slc7a8, Slc9a2, Slco3a1, Slit1, Slit3, Slitrk3, Slitrk5, Smad6, Smad9, Smoc2, Smo, Snai2, Snap91, Sncaip, Sncb, Sned1, Snn,
Snph, Sntb1, Sorcs2, Sox1, Sox18, Sox3, Sox30, Sox4, Sox7, Sox9, Sp9, Spock2, Spock3, Spon1, Spsb4, Srd5a2, Srms, Ssbp2, Sstr4, Sstr5, St3gal1, St8sia2, Stc2, Stk39, Stx17,
Stxbp5, Stxbp6, Susd3, Svep1, Syn2, Syt10, Syt12, Syt13, Syt2, Tac1, Tacr3, Tacstd2, Tap2, Tbx15, Tbx18, Tbx20, Tbx21, Tcf21, Tdrd6, Tesc, Tgfb2, Tgfbr2, Tgfbr3, Thbd, Thpo,
Thsd7b, Tll1, Tll2, Tlx1, Tlx2, Tlx3, Tmcc3, Tmem108, Tmem132d, Tmem158, Tmem163, Tmem26, Tmem54, Tmem59l, Tmprss2, Tmtc1, Tnfaip2, Tnfaip8l3, Tnfrsf11a, Tnfrsf21, Tnfsf11, Tnxb, Tox3, Tpm1, Traf5,
Tram1l1, Trib2, Trim58, Trim62, Trpc4, Trpc5, Trpc6, Trpv4, Tshz1, Tshz3, Tspan12, Ttc22, Ucp1, Unc5b, Unc5c, Unc5d, Uncx, Ust, Vash2, Vav3, Vgll2, Vldlr, Wnk2, Wnk4, Wnt1,
Wnt10a, Wnt2b, Wnt6, Wnt7a, Wnt9b, Zbtb16, Zbtb7b, Zc3hav1, Zdhhc14, Zfhx4, Zfpm1, Zic1, Zic2, Znrf4

Gene set: SUZ12 18555785 ChIP-Seq MESCs Mouse
Study: PMID:18555785
